Organism: Schizosaccharomyces pombe
Source: Gene Ontology annotations
Aspect: cellular component
Evidence codes: IC inferred by curator; IEA electronic annotation; IPI physical interaction; NAS non-traceable author statement

Genes annotated directly (5):
- bgs1: part of, IC PMID:12356913; IEA
- bgs2: part of, IC PMID:10922478; IEA
- bgs3: part of, IC; IEA
- bgs4: part of, NAS; IEA
- chr4: part of, IPI with bgs1 PMID:19237545

GO term: 1,3-beta-D-glucan synthase complex
A protein complex that catalyzes the transfer of a glucose group from UDP-glucose to a (1->3)-beta-D-glucan chain.
Identifier: GO:0000148
Synonyms: (1->3)-beta-glucan synthase complex; 1,3-beta-glucan synthase complex
Parent terms: is a transferase complex
